Organism: Homo sapiens
Source: miEAA, GO Annotations indirect mature

microRNAs (5):
hsa-miR-1236-3p hsa-miR-148b-3p hsa-miR-30b-3p hsa-miR-26b-5p hsa-miR-335-5p

microRNA set: T-helper 17 cell differentiation (GO:0072539)
